Organism: Homo sapiens
Source: Harmonizome dataset Sanger Dependency Map Cancer Cell Line Proteomics
Set type: cell line
Association: gene-cell line associations by differential expression of genes across cell lines
Measurement: protein expression by mass spectrometry

Higher abundance (100):
NHERF2 ERCC6 FBLN1 OR7E7P ACTN1 AIDA DNASE1L1 TGFB1I1 SPTA1 IQGAP1 ECI2 ATP11A PVR CYBRD1 CD59 RAB5A NSDHL FHL2 ADPGK ZNF185 MKRN2 PALM2AKAP2 EHD2 CYB5R3 DST
RAB21 CDH10 NUMBL VASN CORO1C GDF15 RSU1 PPM1L PRNP LOC101926989 EPN1 FLNC STXBP6 ISCA2 PARVA TACC1 TRIM23 AP2M1 HSPG2 RRAS RBMS2 AP2A1 AEBP2 DAG1 RAB8B
PLSCR3 VPS26B CRBN NID2 FN1 FMR1 SGPP1 RAB11FIP5 TCF12 MED13 NUMB C1orf198 NFATC2IP CUL4B SPRYD7 PACSIN3 PRPS1 MFGE8 TMEM43 RP2 KIF18B FMN2 IQGAP3 HACL1 TRIOBP
ETHE1 AFAP1 ACSL4 TMEM230 ELP2 SPTBN1 INF2 TRNT1 AHNAK2 GPR82 AXL EHD3 ALPG AP2S1 DNAH8 MAVS SPECC1L ZFAND2B AP2B1 EHD1 MPZL1 NEK7 SPAG5 ILK ARF6

Lower abundance (98):
SGTB ALK ATPAF2 CCNB1 LOC105369582 RTTN ECT2 CEBPB POFUT2 APRT IRS2 NUDT2 KNOP1 ALG5 SLC35E1 DSG3 TCN1 SIRT2 COMTD1 TMEM132A PLS1 MICAL1 SDHB EI24 ADAM1A
LAP3 MCAT ACACA PYGL MAP7 TGFB1 MGST1 UBIAD1 LAMTOR5 ARNT CDK12 BDH1 CHPT1 ITPK1 PER3 EPB41L1 VMA22 ACTA2 AP4S1 MYO5B GPNMB SYTL2 PPP1R1B DCAF8 TBC1D13
HDIP1 PLEKHM1 GPALPP1 KIFC3 RWDD1 PHPT1 CORO2A PPP1R7 C8orf33 MIPEP SLC12A7 MTPAP ABRACL HSF1 DHPS KCNN4 TTI2 LOC102723922 FNBP1L OTUD4 CSNK1D CCNA2 RPRD1A RUFY2 ITM2B
NIBAN2 RALGAPB CUL5 ARAP1 SDHA MUC5AC ARMC9 PPFIA3 GMPPB NPC1 LOC100128898 RBM38 MAPK9 C2CD2L SLFN5 HMBS COQ6 FERMT3 DCPS CRYL1 KIF3A DCUN1D1 ORC3

Gene set: MFH-ino
cell line derived from Other Sarcomas Tumour (Cell Model Passports, SIDM00299)
Link: https://cellmodelpassports.sanger.ac.uk/passports/SIDM00299
